Organism: Homo sapiens
Source: Enrichr library GO Biological Process 2026
Set type: genes annotated to a Gene Ontology biological process
Resource: http://www.geneontology.org/

Genes (14):
- ALOX15 (arachidonate 15-lipoxygenase)
- ASXL1 (ASXL transcriptional regulator 1)
- ASXL2 (ASXL transcriptional regulator 2)
- BMP2 (bone morphogenetic protein 2)
- CITED2 (Cbp/p300 interacting transactivator with ED-rich tail 2)
- GPS2 (G protein pathway suppressor 2)
- HUWE1 (HECT, UBA and WWE domain containing E3 ubiquitin protein ligase 1)
- LMO3 (LIM domain only 3)
- PAQR3 (progestin and adipoQ receptor family member 3)
- PLIN5 (perilipin 5)
- PTGIS (prostaglandin I2 synthase)
- SIRT1 (sirtuin 1)
- STUB1 (STIP1 homology and U-box containing protein 1)
- TWIST1 (twist family bHLH transcription factor 1)

Set: Regulation of Peroxisome Proliferator Activated Receptor Signaling Pathway (GO:0035358)
